# Fam115a

Organism: Mus musculus
Source: miEAA, miRTarBase mature

microRNAs (3):
- mmu-miR-9-5p
- mmu-miR-181a-5p
- mmu-miR-24-3p
